Tumoral calcinosis
Homo sapiens, DisGeNET, all sources

UMLS: C0263628
Class: Disease or Syndrome

Score 0.3 or more (42):
- FGF23 (fibroblast growth factor 23)
- GALNT3 (polypeptide N-acetylgalactosaminyltransferase 3)
- KL (klotho)
- AHSG (alpha 2-HS glycoprotein)
- ALPL (alkaline phosphatase, biomineralization associated)
- BGLAP (bone gamma-carboxyglutamate protein)
- C6 (complement C6)
- CASP3 (caspase 3)
- COL1A1 (collagen type I alpha 1 chain)
- DMD (dystrophin)
- EPO (erythropoietin)
- FCGR1A (Fc gamma receptor Ia)
- IL1B (interleukin 1 beta)
- IL18 (interleukin 18)
- ITGB1 (integrin subunit beta 1)
- ITGB2 (integrin subunit beta 2)
- JAK2 (Janus kinase 2)
- LCN2 (lipocalin 2)
- LSP1 (lymphocyte specific protein 1)
- MMP2 (matrix metallopeptidase 2)
- MMP9 (matrix metallopeptidase 9)
- NOTCH1 (notch receptor 1)
- PDGFB (platelet derived growth factor subunit B)
- PDGFRB (platelet derived growth factor receptor beta)
- POMC (proopiomelanocortin)
- PTPN6 (protein tyrosine phosphatase non-receptor type 6)
- CCL2 (C-C motif chemokine ligand 2)
- SLC20A2 (solute carrier family 20 member 2)
- SNAI2 (snail family transcriptional repressor 2)
- SPN (sialophorin)
- SPP1 (secreted phosphoprotein 1)
- TGFB1 (transforming growth factor beta 1)
- TIMP1 (TIMP metallopeptidase inhibitor 1)
- TIMP2 (TIMP metallopeptidase inhibitor 2)
- TP53 (tumor protein p53)
- XPR1 (xenotropic and polytropic retrovirus receptor 1)
- SLC22A6 (solute carrier family 22 member 6)
- LY86 (lymphocyte antigen 86)
- RIPK3 (receptor interacting serine/threonine kinase 3)
- PYCARD (PYD and CARD domain containing)
- CTC1 (CST telomere replication complex component 1)
- COL18A1 (collagen type XVIII alpha 1 chain)

Score below 0.1, mostly text-mined (3):
SAMD9, PTH, MEPE
